Gene set: MP_PROTEINOSIS
Species: Mus musculus
Database: MSigDB 2026.2.Mm, Mammalian Phenotype Ontology
Description: disordered protein formation and distribution, especially manifested by the accumulation of excess or abnormal proteins in tissues
Exact source: MP:0010999

Members (8):
- Csf2rb (colony stimulating factor 2 receptor, beta, low-affinity (granulocyte-macrophage))
- Adgrf5 (adhesion G protein-coupled receptor F5)
- Csf2 (colony stimulating factor 2 (granulocyte-macrophage))
- Prkag2 (protein kinase, AMP-activated, gamma 2 non-catalytic subunit)
- Npc2 (NPC intracellular cholesterol transporter 2)
- Npc1 (NPC intracellular cholesterol transporter 1)
- Sugct (succinyl-CoA glutarate-CoA transferase)
- Copa (coatomer protein complex subunit alpha)
